microRNA set: GO0043196 varicosity
Species: Homo sapiens
Database: miEAA, miRWalk GO mature

microRNAs (2):
hsa-miR-335-5p, hsa-miR-16-5p
